Organism: Mus musculus
Source: Gene Ontology annotations
Aspect: biological process
Evidence codes: IEA electronic annotation; ISO sequence orthology

Genes annotated directly (1):
- Fgf2 (fibroblast growth factor 2): involved in, IEA; ISO

GO term: growth factor dependent regulation of skeletal muscle satellite cell proliferation
Any process that modulates the frequency, rate or extent of satellite cell proliferation; dependent on specific growth factor activity such as fibroblast growth factors and transforming growth factor beta.
Identifier: GO:0014843
Parent terms: is a regulation of skeletal muscle satellite cell proliferation
